Organism: Mus musculus
Source: Enrichr library Azimuth 2023
Set type: marker genes of a cell type
Resource: https://azimuth.hubmapconsortium.org/

Genes (9):
Myt1, E2f2, Top2a, Slc1a2, Apoe, E2f7, Mki67, Gpc5, Slc1a3

Gene list: Mouse Motor Cortex-cluster-Top2a+ Astrocyte
